Pulmonary Valve Stenosis
Homo sapiens, Harmonizome dataset DisGeNET Gene-Disease Associations

Link: https://www.disgenet.org/browser/0/1/0/C0034089
Set type: disease
Association: gene-disease associations curated from genetic association studies
Measurement: genetic association by data aggregation from genome-wide association and other genetic association studies

Genes (16):
- BRAF (B-Raf proto-oncogene, serine/threonine kinase)
- VWF (von Willebrand factor)
- IGFBP7 (insulin like growth factor binding protein 7)
- PTPN11 (protein tyrosine phosphatase non-receptor type 11)
- ARSD (arylsulfatase D)
- ELN (elastin)
- CAD (carbamoyl-phosphate synthetase 2, aspartate transcarbamylase, and dihydroorotase)
- JAG1 (jagged canonical Notch ligand 1)
- ROR2 (ROR family WNT receptor 2)
- GALNT1 (polypeptide N-acetylgalactosaminyltransferase 1)
- STAT3 (signal transducer and activator of transcription 3)
- SOS1 (SOS Ras/Rac guanine nucleotide exchange factor 1)
- PDK1 (pyruvate dehydrogenase kinase 1)
- GATA4 (GATA binding protein 4)
- EPHA2 (EPH receptor A2)
- NF1 (neurofibromin 1)
